Metastatic Bile Duct Carcinoma
Homo sapiens, Harmonizome dataset DisGeNET Gene-Disease Associations

Link: https://www.disgenet.org/browser/0/1/0/C4684879
Set type: disease
Association: gene-disease associations curated from genetic association studies
Measurement: genetic association by data aggregation from genome-wide association and other genetic association studies

Genes (7):
CD274, KRAS, POU2F1, MET, SLC22A1, MAP2K7, CYP2A6
